Organism: Escherichia coli K-12
Source: Gene Ontology annotations
Aspect: cellular component
Evidence codes: IBA biological aspect of ancestor; IEA electronic annotation; IPI physical interaction

Genes annotated directly (2):
- pyrB: part of, IPI PMID:22906065
- pyrI: part of, IPI PMID:22906065; IEA; IBA

GO term: aspartate carbamoyltransferase complex
A multienzyme complex that catalyzes the formation N-carbamoyl-L-aspartate from carbamoyl phosphate and L-aspartate. It exhibits a variety of architectural organizations, but in all microorganisms the core catalytic component is a homotrimer of approximately 34 kDa polypeptides.
Identifier: GO:0009347
Parent terms: is a transferase complex
